negative regulation of cholesterol transport
Homo sapiens, Gene Ontology annotations

Any process that stops, prevents, or reduces the frequency, rate or extent of the directed movement of cholesterol into, out of or within a cell, or between cells, by means of some agent such as a transporter or pore.

Identifier: GO:0032375
Synonyms: down regulation of cholesterol transport; down-regulation of cholesterol transport; downregulation of cholesterol transport
Parent terms: is a negative regulation of sterol transport; is a regulation of cholesterol transport
Regulates: negatively regulates cholesterol transport
Child terms with annotated genes: negative regulation of intracellular cholesterol transport (5); negative regulation of cholesterol import (3); negative regulation of cholesterol efflux (26); negative regulation of reverse cholesterol transport (3)
Aspect: biological process
Evidence codes: IBA biological aspect of ancestor; IDA direct assay; IMP mutant phenotype

Genes annotated directly (4):
- NFKBIA (NFKB inhibitor alpha): acts upstream of, IMP (part of negative regulation of macrophage derived foam cell differentiation) PMID:16938301
- APOC1 (apolipoprotein C1): involved in, IDA (has input CETP) PMID:10978346; IBA
- APOC2 (apolipoprotein C2): involved in, IMP PMID:15778093
- APOA2 (apolipoprotein A2): involved in, IMP PMID:8636092

Further genes annotated to more specific terms (30):
PCSK9, MIR144, MIR130B, MIR185, ABCA2, APOC3, SREBF2, MIR301B, MIR302A, MAPK3, MIR17, APOE, MIR27B, MIR613, MIR33B, EGF, MIR27A, MIR758, PLA2G10, SHH, MIR93, MIR33A, ADIPOQ, MIR145, MIR128-1,
MIR26A1, MIR9-1, MIR19B1, MIR206, MIR148A
